# decreased excitatory postsynaptic current frequency

Organism: Mus musculus
Source: Mouse Genome Informatics, Mammalian Phenotype annotations of single-gene genotypes

decrease in the number of occurrences of excitatory postsynaptic currents per unit time

Genes whose perturbation gives this phenotype (11):
- Bex3 (brain expressed X-linked 3): Bex3<em1Jjcar>/Bex3<em1Jjcar> PMID:33100228
- Camk4 (calcium/calmodulin-dependent protein kinase IV): Camk4<tm1Tch>/Camk4<tm1Tch> PMID:10964952
- Cbln1os (cerebellin 1 precursor protein opposite strand): Cbln1os<em1Xis>/Cbln1os<em1Xis> PMID:33762741
- Clstn1 (calsyntenin 1): Clstn1<tm1.1Uge>/Clstn1<tm1.1Uge> PMID:24966372
- Cspg5 (chondroitin sulfate proteoglycan 5): Cspg5<tm1Fgr>/Cspg5<tm1Fgr> PMID:15848802
- Frmd5 (FERM domain containing 5): Frmd5<em#Yuw>/Frmd5<em#Yuw> PMID:38228891
- Kalrn (kalirin, RhoGEF kinase): Kalrn<tm1.1Npl>/Kalrn<tm1.1Npl> PMID:19020030
- Lrrc4b (leucine rich repeat containing 4B): Lrrc4b<tm1Lex>/Lrrc4b<tm1Lex> PMID:31166939
- Nbea (neurobeachin): Nbea<Gt(RRK418)Byg>/Nbea<Gt(RRK418)Byg> PMID:19723784
- Scn2a (sodium channel, voltage-gated, type II, alpha): Scn2a<em1Gsp>/Scn2a<+> PMID:34156984
- Shank3 (SH3 and multiple ankyrin repeat domains 3): Shank3<tm2.2Yhj>/Shank3<tm2.2Yhj> PMID:27161151

Identifier: MP:0014379
Synonyms: decreased excitatory post-synaptic current frequency; reduced EPSC frequency
Parent terms: is a abnormal excitatory postsynaptic current frequency
